Organism: Homo sapiens
Source: Enrichr library Rare Diseases AutoRIF ARCHS4 Predictions
Set type: genes associated with a disease
Resource: https://amp.pharm.mssm.edu/geneshot/

Genes (200):
ATRN, TMBIM1, CTSB, LAMP1, STK40, ILRUN, USP12, BCL3, SERPINF2, MAT1A, TNFRSF1B, APOC4-APOC2, PNPLA6, PIK3R5, AMBP, C3AR1, FGA, CSF1R, C8B, C1QA, PICALM, CHMP4B, RRBP1, RAB5C, ALDH4A1,
GPR84, C4A, CTSA, ARHGAP31, GNS, C3, SDF4, MAN2B1, ENG, LILRB2, GM2A, OSCAR, TCIRG1, CCR1, GAK, ITIH1, ARAP1, ANXA11, ALB, RP5-966M1.6, MGAT1, MMP9, SRC, TMEM127, ICAM1,
CD68, CTSH, PROC, CTSL, TOM1, GRN, LILRB4, ITIH4, FLII, C2, HEXB, TNS3, PLEKHM2, RAB20, SQOR, POR, TFE3, SEPTIN9, TSPAN4, RAPGEF1, STAB1, PSAP, SQSTM1, ITIH3, ABCD1,
CEBPB, ACSL4, SRXN1, PACSIN2, TBC1D2B, C8A, LGMN, NOP9, CPB2, APOC1, FURIN, TMEM63B, RELB, SNX9, CTSD, APOH, MAFG, TNFAIP2, SLC15A3, IFNGR2, FGL1, DRAM1, SPHK1, WDR1, PFKFB3,
TAOK2, RAB35, RXRA, SIRPA, NFKB2, GAA, NINJ1, ARHGEF2, MOGS, SIGLEC1, VSIG4, SPSB1, NAGLU, TPCN1, SIGLEC9, SELENOP, CTSZ, CYP27A1, NPL, MAPKAPK2, PLEKHO2, C1QC, SUPT6H, CREG1, MYO9B,
TLN1, C4B, H6PD, SLCO2B1, ZDHHC5, EHBP1L1, EHD1, RNF19B, PI4K2A, ARHGEF10L, LILRB5, AOX1, FTL, RAB7B, OGFR, PTPN1, WDR81, FLVCR2, FCGRT, LRP1, OSGIN1, LACTB, AMPD3, IER3, TGOLN2,
MBL2, KHNYN, CMKLR1, ACP2, CMTR1, SBNO2, ACSM5, PLAUR, MOB3C, ASGR2, PILRA, ACSL1, SLC39A14, METRNL, IFI30, LHFPL2, NR1H3, TRIM25, EPHX1, GRINA, TRIP10, ZC3H12A, CD163, CLCN7, FGB,
TNIP1, ORM2, PXDC1, EMILIN2, NUCB1, TICAM1, CD14, ACP5, HNMT, IL13RA1, CFB, A2M, IGF2R, TYMP, GRAMD1A, CCR5, ATP13A3, MMP19, UPF1, PAH, ARHGEF11, UNC93B1, ISY1-RAB43, ANO6, PLG

Set: Edwards syndrome
